microRNA set: activation-induced cell death of T cells (GO:0006924)
Species: Homo sapiens
Database: miEAA, GO Annotations indirect mature

microRNAs (83):
hsa-miR-6873-3p, hsa-miR-26b-5p, hsa-miR-138-5p, hsa-miR-125a-5p, hsa-miR-302d-3p, hsa-miR-99a-5p, hsa-miR-185-3p, hsa-miR-378b, hsa-miR-320a-3p, hsa-miR-125b-5p, hsa-miR-100-5p, hsa-miR-146a-5p, hsa-miR-92a-1-5p, hsa-miR-378d, hsa-miR-106b-5p, hsa-miR-17-5p, hsa-miR-496, hsa-miR-133b, hsa-miR-149-3p, hsa-miR-330-5p, hsa-miR-378h, hsa-miR-518c-5p, hsa-miR-378e, hsa-miR-7110-3p, hsa-miR-199a-3p,
hsa-miR-155-5p, hsa-miR-365a-3p, hsa-miR-6503-3p, hsa-miR-4689, hsa-miR-3191-5p, hsa-miR-10b-5p, hsa-miR-542-3p, hsa-miR-192-3p, hsa-miR-504-5p, hsa-miR-196b-5p, hsa-miR-106a-5p, hsa-miR-495-3p, hsa-miR-206, hsa-miR-105-5p, hsa-miR-21-5p, hsa-miR-451a, hsa-miR-378f, hsa-miR-188-5p, hsa-miR-185-5p, hsa-miR-302c-3p, hsa-miR-4638-3p, hsa-miR-18a-5p, hsa-miR-654-3p, hsa-miR-19a-3p, hsa-miR-4757-3p,
hsa-miR-23a-3p, hsa-miR-494-3p, hsa-miR-22-3p, hsa-miR-382-3p, hsa-miR-6866-3p, hsa-miR-340-5p, hsa-miR-98-5p, hsa-miR-302b-3p, hsa-miR-302a-3p, hsa-miR-6824-3p, hsa-miR-184, hsa-miR-378i, hsa-miR-378c, hsa-miR-6817-3p, hsa-miR-27a-5p, hsa-miR-637, hsa-miR-326, hsa-miR-378a-3p, hsa-miR-422a, hsa-miR-92a-2-5p, hsa-miR-409-3p, hsa-miR-625-3p, hsa-miR-365b-3p, hsa-miR-193b-3p, hsa-miR-708-5p,
hsa-miR-374b-5p, hsa-miR-143-3p, hsa-miR-6764-3p, hsa-miR-192-5p, hsa-miR-126-3p, hsa-miR-4742-3p, hsa-miR-34a-5p, hsa-miR-19b-3p
